# Fibrodysplasia Ossificans Progressiva

Organism: Homo sapiens
Source: Enrichr library DisGeNET
Set type: genes associated with a disease
Resource: https://www.disgenet.org

Genes (39):
- CRK (CRK proto-oncogene, adaptor protein)
- CHTOP (chromatin target of PRMT1)
- RNF19A (ring finger protein 19A, RBR E3 ubiquitin protein ligase)
- AHSA1 (activator of HSP90 ATPase activity 1)
- MSX2 (msh homeobox 2)
- CHRD (chordin)
- ASPA (aspartoacylase)
- SDC4 (syndecan 4)
- GPC1 (glypican 1)
- NOG (noggin)
- ARHGEF7 (Rho guanine nucleotide exchange factor 7)
- TAC1 (tachykinin precursor 1)
- MIR148A (microRNA 148a)
- CEP43 (centrosomal protein 43)
- CD40 (CD40 molecule)
- ASCC1 (activating signal cointegrator 1 complex subunit 1)
- KDR (kinase insert domain receptor)
- SMAD7 (SMAD family member 7)
- MAPK1 (mitogen-activated protein kinase 1)
- SERPINE1 (serpin family E member 1)
- A1CF (APOBEC1 complementation factor)
- RARG (retinoic acid receptor gamma)
- ROPN1L (rhophilin associated tail protein 1 like)
- MAPK14 (mitogen-activated protein kinase 14)
- MMP1 (matrix metallopeptidase 1)
- NFKB1 (nuclear factor kappa B subunit 1)
- POLDIP2 (DNA polymerase delta interacting protein 2)
- BMP4 (bone morphogenetic protein 4)
- SMAD1 (SMAD family member 1)
- AIMP2 (aminoacyl tRNA synthetase complex interacting multifunctional protein 2)
- ATG5 (autophagy related 5)
- ACVR1 (activin A receptor type 1)
- ASPM (assembly factor for spindle microtubules)
- INHBE (inhibin subunit beta E)
- GRAP2 (GRB2 related adaptor protein 2)
- C3 (complement C3)
- ENO2 (enolase 2)
- INTS3 (integrator complex subunit 3)
- ASIP (agouti signaling protein)
